Organism: Homo sapiens
Source: LncTarD

Negatively regulated targets (2):
- miR®\221: Cardiovascular system disease, sponse, cell proliferation(+); PMID 30188595, 23697773
- miR®\222: Cardiovascular system disease, sponse, cell proliferation(+); PMID 30188595, 23697773

Regulator (lncRNA or gene): Ang262
